PC(18:3(6Z,9Z,12Z)/18:0)
Homo sapiens, Harmonizome dataset HMDB Metabolites of Enzymes

Link: http://www.hmdb.ca/metabolites/HMDB08168
Set type: metabolite
Association: protein-metabolite associations by manual literature curation
Measurement: association by literature curation

Genes (77):
ABCB4 APOA5 ARFGAP1 ATP10A ATP10B ATP10D ATP11A ATP11B ATP11C ATP8A1 ATP8A2 ATP8B1 ATP8B2 ATP8B3 ATP8B4 ATP9A BDH1 CEPT1 CHKA CHPT1 CLC LCAT LPCAT1 LPCAT2 LPCAT3
LRAT LYPLA1 LYPLA2 MOGAT2 PCTP PCYT1A PCYT1B PEBP1 PEBP4 PEMT PITPNA PITPNB PITPNM1 PITPNM2 PITPNM3 PLA2G10 PLA2G12A PLA2G12B PLA2G15 PLA2G1B PLA2G2A PLA2G2C PLA2G2D PLA2G2E PLA2G2F
PLA2G3 PLA2G4A PLA2G4B PLA2G4C PLA2G4D PLA2G4E PLA2G4F PLA2G5 PLA2G6 PLB1 PLCD3 PLD1 PLD2 PLD3 PLD4 PLD6 PLSCR1 PLSCR2 PLSCR3 PLSCR4 PLSCR5 PLTP PNPLA6 PTDSS1 SCGB1A1
SGMS1 SGMS2
